Organism: Mus musculus
Source: singleCellBase
Tissue: Marrow

Markers, PMID 33154494 (5):
- Cd79a (CD79A antigen (immunoglobulin-associated alpha))
- Ebf1 (early B cell factor 1)
- H2-Aa (histocompatibility 2, class II antigen A, alpha)
- H2-Eb1 (histocompatibility 2, class II antigen E beta)
- Iglc2 (immunoglobulin lambda constant 2)

Markers, PMID 33154494 (4):
Ebf1, Cd79a, Vpreb3, Mzb1

Cell type: B cells, Marrow
Subtypes: B Lymphocytes; Pro-B, Pre-B
Papers: The bone marrow microenvironment of pre-B acute lymphoblastic leukemia at single-cell resolution
